hermaphrodite sex muscle development variant
Caenorhabditis elegans, WormBase phenotype annotations

Variations in the progression of the muscles of the adult hermaphrodite reproductive system over time form their initial formation to their mature structure compared to control.

Identifier: WBPhenotype:0000282
Parent terms: is a sex muscle development variant
Child terms with annotated genes: vulval muscle variant (3); oviduct muscle defective (1)

Genes whose perturbation gives this phenotype (6):
- sem-5 (Sex muscle abnormal protein 5): (allele) WB:WBVar00090339
- sem-3: (allele) WB:WBVar00090234
- rab-3 (Ras-related protein Rab-3): (allele) WBPaper00027711
- sem-2 (Transcription factor sem-2): (allele) WB:WBVar00090136
- egl-15 (Myoblast growth factor receptor egl-15;receptor protein-tyrosine kinase): (allele) WBPaper00000635
- syd-9 (Zinc finger protein syd-9): (allele) WBPaper00027711

Further genes annotated to more specific terms (4):
- hlh-8 (Twist-related protein)
- madd-2 (E3 ubiquitin-protein ligase TRIM9)
- mup-2 (Troponin T)
- unc-40 (Netrin receptor unc-40)
